Gene set: hsa-miR-941
Species: Homo sapiens
Database: Harmonizome dataset TargetScan Predicted Conserved microRNA Targets
Link: http://www.targetscan.org/cgi-bin/targetscan/vert_70/targetscan.cgi?mirg=hsa-miR-941
Set type: microRNA
Association: target gene-microRNA associations predicted using conserved miRNA seed sequences
Measurement: association by computational motif search

Genes (10):
PRDM16, TAOK1, IER5L, GRIN2D, KDM6B, KMT2D, RASL10B, NTN1, TNRC6B, NFIX
